GO term: regulation of lactation
Species: Rattus norvegicus
Database: Gene Ontology annotations
Description: Any process that modulates the frequency, rate or extent of lactation.
Identifier: GO:1903487
Parent terms: is a regulation of body fluid levels; is a regulation of secretion; is a regulation of multicellular organismal development
Regulates: regulates lactation
Child terms with annotated genes: positive regulation of lactation (20)
Aspect: biological process
Evidence codes: ISO sequence orthology; ISS sequence or structural similarity

Genes annotated directly (1):
- Oas2 (2'-5' oligoadenylate synthetase 2): involved in, ISS; ISO

Further genes annotated to more specific terms (20):
- Comt (catechol-O-methyltransferase)
- Prl (prolactin)
- Prl2a1 (prolactin family 2, subfamily A, member 1)
- Prl2b1 (prolactin family 2, subfamily B, member 1)
- Prl3b1 (prolactin family 3, subfamily B, member 1)
- Prl3c1 (prolactin family 3, subfamily C, member 1)
- Prl3d1l1 (prolactin family 3, subfamily D, member 1 like 1)
- Prl3d4 (prolactin family 3, subfamily D, member 4)
- Prl4a1 (prolactin family 4, subfamily A, member 1)
- Prl5a1 (prolactin family 5, subfamily A, member 1)
- Prl6a1 (prolactin family 6, subfamily A, member 1)
- Prl7a3 (prolactin family 7, subfamily A, member 3)
- Prl7b1 (prolactin family 7, subfamily B, member 1)
- Prl7c1 (prolactin family 7, subfamily c, member 1)
- Prl7d1 (prolactin family 7, subfamily D, member 1)
- Prl8a4 (prolactin family 8, subfamily A, member 4)
- Prl8a5 (prolactin family 8, subfamily A, member 5)
- Prl8a7 (prolactin family 8, subfamily A, member 7)
- Prl8a9 (prolactin family 8, subfamily A, member 9)
- Xbp1 (X-box binding protein 1)
